PIP(20:3(5Z,8Z,11Z)/18:1(11Z))
Homo sapiens, Harmonizome dataset HMDB Metabolites of Enzymes

Link: http://www.hmdb.ca/metabolites/HMDB10007
Set type: metabolite
Association: protein-metabolite associations by manual literature curation
Measurement: association by literature curation

Genes (80):
ACAP1, ASAP1, ATP10A, ATP10B, ATP10D, ATP11A, ATP11B, ATP11C, ATP8A1, ATP8A2, ATP8B1, ATP8B2, ATP8B3, ATP8B4, ATP9A, CAVIN2, INPP5D, INPPL1, PIGA, PIGB, PIGC, PIGF, PIGG, PIGH, PIGL,
PIGM, PIGN, PIGO, PIGQ, PIGS, PIGT, PIGU, PIGV, PIGW, PIGX, PIGY, PIGZ, PIK3C3, PIK3CA, PIK3CB, PIK3CD, PIK3CG, PIP4P1, PIP4P2, PISD, PITPNA, PITPNB, PITPNC1, PITPNM1, PITPNM2,
PITPNM3, PLA1A, PLCB1, PLCB2, PLCB3, PLCB4, PLCD1, PLCD3, PLCD4, PLCE1, PLCG1, PLCG2, PLCH1, PLCH2, PLCXD1, PLCXD2, PLCXD3, PLCZ1, PLEKHA8, PLSCR1, PLSCR2, PLSCR3, PLSCR4, PLSCR5, PLTP,
PREX1, PTDSS1, PTDSS2, PTEN, TPTE2
